Organism: Homo sapiens
Source: miEAA, NPInter mature

microRNAs (3):
- hsa-miR-4458
- hsa-miR-4500
- hsa-miR-506-3p

microRNA set: LINS
